Organism: Drosophila melanogaster
Source: FlyEnrichr library GO Biological Process 2018
Set type: genes annotated to a Gene Ontology biological process

Genes (10):
- DNAlig3 (DNA ligase 3)
- PCNA (Proliferating cell nuclear antigen)
- PCNA2 (Proliferating cell nuclear antigen 2)
- PolA1 (DNA polymerase alpha subunit 1)
- PolD2 (DNA polymerase delta subunit 2)
- PolE1 (DNA polymerase epsilon subunit 1)
- Psf2 (Partner of Sld Five 2)
- RfC3 (Replication factor C subunit 3)
- RfC38 (Replication factor C 38kD subunit)
- RfC4 (Replication factor C subunit 4)

Gene set: DNA strand elongation involved in DNA replication (GO:0006271)
